dopaminergic synapse
Gallus gallus, Gene Ontology annotations

A synapse that uses dopamine as a neurotransmitter.

Identifier: GO:0098691
Parent terms: is a synapse
Aspect: cellular component
Evidence codes: IEA electronic annotation; ISS sequence or structural similarity

Genes annotated directly (1):
- CHRNA6 (cholinergic receptor nicotinic alpha 6 subunit): is active in, ISS

Genes annotated directly: is active in, IEA (10):
ADRA2A ATG7 CHRNA4 CHRNA5 DRD2 PARK2 SLC18A2 SV2C SYT11 VPS35
